microRNA set: RP11-328K2.1
Species: Homo sapiens
Database: miEAA, NPInter mature

microRNAs (1):
hsa-miR-106a-3p
